# glycophagy

Organism: Sus scrofa
Source: Gene Ontology annotations
Aspect: biological process
Evidence codes: IBA biological aspect of ancestor; IEA electronic annotation

The selective degradation of glycogen by macroautophagy.

Genes annotated directly (2):
- GAA (alpha glucosidase): involved in, IEA
- STBD1 (starch binding domain 1): involved in, IEA

Genes annotated directly: involved in, IBA (6):
ATG3, ATG2B, WDR45, ATG2A, RB1CC1, WIPI1

Identifier: GO:0061723
Parent terms: is a glycogen catabolic process; is a macroautophagy
